Organism: Mus musculus
Source: Gene Ontology annotations
Aspect: biological process
Evidence codes: IEA electronic annotation; ISO sequence orthology

Genes annotated directly (3):
- Ugt3a2 (UDP glycosyltransferases 3 family, polypeptide A2): acts upstream of or within, ISO PMID:22621930
- Mmp14 (matrix metallopeptidase 14 (membrane-inserted)): involved in, IEA
- Ugt3a1 (UDP glycosyltransferases 3 family, polypeptide A1): acts upstream of or within, ISO PMID:22621930

GO term: cellular response to genistein
Any process that results in a change in state or activity of a cell (in terms of movement, secretion, enzyme production, gene expression, etc.) as a result of a genistein stimulus.
Identifier: GO:0071412
Parent terms: is a response to genistein; is a cellular response to hydroxyisoflavone
